Organism: Danio rerio
Source: Gene Ontology annotations
Aspect: biological process
Evidence codes: ISS sequence or structural similarity

Genes annotated directly (1):
- nme3 (NME/NM23 nucleoside diphosphate kinase 3): involved in, ISS

GO term: mitochondrial outer membrane fusion
The membrane organization process that joins two mitochondrial outer membranes to form a single membrane.
Identifier: GO:1990626
Synonyms: mitochondrion outer membrane fusion
Parent terms: is a outer mitochondrial membrane organization; part of mitochondrial fusion
